microRNA set: iodotyrosine deiodinase activity (GO:0140616)
Species: Homo sapiens
Database: miEAA, GO Annotations indirect mature

microRNAs (50):
- hsa-miR-181b-3p
- hsa-miR-4420
- hsa-miR-653-3p
- hsa-miR-4781-3p
- hsa-miR-1267
- hsa-miR-6812-3p
- hsa-miR-3652
- hsa-miR-4762-3p
- hsa-miR-6131
- hsa-miR-491-3p
- hsa-miR-4430
- hsa-miR-367-5p
- hsa-miR-6760-3p
- hsa-miR-3135b
- hsa-miR-4716-5p
- hsa-miR-5698
- hsa-miR-4435
- hsa-miR-4680-5p
- hsa-miR-548s
- hsa-miR-4633-5p
- hsa-miR-504-3p
- hsa-miR-29a-5p
- hsa-miR-122-5p
- hsa-miR-4701-5p
- hsa-miR-676-3p
- hsa-miR-3187-3p
- hsa-miR-4778-5p
- hsa-miR-6787-3p
- hsa-miR-6843-3p
- hsa-miR-3192-3p
- hsa-miR-532-5p
- hsa-miR-4755-3p
- hsa-miR-3920
- hsa-miR-26a-1-3p
- hsa-miR-6499-3p
- hsa-miR-744-3p
- hsa-miR-6848-3p
- hsa-miR-3663-5p
- hsa-miR-26a-2-3p
- hsa-miR-597-3p
- hsa-miR-181b-2-3p
- hsa-miR-335-5p
- hsa-miR-6501-5p
- hsa-miR-143-5p
- hsa-miR-197-3p
- hsa-miR-1208
- hsa-miR-588
- hsa-miR-4423-5p
- hsa-miR-4642
- hsa-miR-526b-5p
